# acyltransferase activity

Organism: Candida tropicalis MYA-3404
Source: Gene Ontology annotations
Aspect: molecular function
Evidence codes: IEA electronic annotation

Catalysis of the transfer of an acyl group from one compound (donor) to another (acceptor).

Genes annotated directly: enables, IEA (13):
LAT1, SLC1, CTN3, PDX1, CTRG_02824, CAT2, SCT2, CTN1, SCT1, GWT1, KGD2, CTRG_01920, TAZ1

Further genes annotated to more specific terms (80):
CTRG_00402, CTRG_03843, CTRG_00604, LEU42, MMS21, TOM1, CDC53, ERG13, HEM1, CTRG_01505, CEM1, GNA1, NAT4, SAS2, CIT1, CTRG_02561, SAS3, CTRG_03721, CTRG_03300, LRO1, CTRG_02307, NMT1, CDC4, HST1, ERG10,
ADA2, MET2, ARE2, NGS1, CTRG_02341, FGR3, NGG1, CTRG_05612, ECM42, CTRG_05814, RSP5, NAT5, CTRG_00213, LYS22, HOS2, RTT109, CTRG_05716, MLS1, CTRG_06209, CTRG_00672, CTRG_03485, FAS2, CTRG_01765, CTRG_05101, RAD6,
LSC1, BRE1, POT1, SPT10, ARG2, HPA2, LEU4, CTRG_02815, XYL2, ELP3, HAT1, CTRG_00340, LPT1, CTRG_01088, UBR1, FAS1, FOX3, LAC1, POT1-2, ATF1, CTRG_04220, CTRG_03893, CTRG_00964, CTRG_00080, ENO1,
ESA1, HAT2, LYS21, LAG1, GCN5

Identifier: GO:0016746
Synonyms: transferase activity, transferring acyl groups
Parent terms: is a transferase activity
Child terms with annotated genes: acyltransferase activity, transferring groups other than amino-acyl groups (56); aminoacyltransferase activity (20); acyltransferase activity, acyl groups converted into alkyl on transfer (8); amino acid acyltransferase activity (2)
